Organism: Homo sapiens
Source: Harmonizome dataset NURSA Protein Complexes
Set type: protein complex
Association: protein-protein complex associations by identification of protein in complex recovered using IP-MS
Measurement: protein complex by immuno-precipitation followed by mass spectrometry

Genes (144):
PCBP1, POLR2E, PTBP1, GCN1, RPL7, CCAR1, HDAC1, EBNA1BP2, NSUN2, ACLY, TRIM21, TOP1, PCMT1, HNRNPF, WDR5, TUBA4A, MAD1L1, SLIRP, SH3GLB2, DSG1, TARDBP, HUS1, KPNA1, NUMA1, TAF6,
NMNAT1, GTF3C1, ACTL6A, AAR2, CCT8, SEPTIN9, NSUN5, HSPB1, MSH2, GTF2I, TUBB, THBS1, TBL1XR1, CEP97, HNRNPK, RFC3, GAPDH, HSPA4, HDAC3, SMARCA5, RACGAP1, RIF1, ANXA2, EEF2, HSPD1,
LMNA, TOP2B, RBBP4, EFTUD2, EEF1G, PRPF6, GANAB, TMED9, FIP1L1, DDX21, HMGB1, PBRM1, VIM, POLDIP3, SNRPB, U2AF1, MATR3, RFC4, XRCC6, CCP110, HNRNPH2, C14orf93, PCMTD1, SACK1D, EIF4A3,
RFC2, ACTG1, PRKDC, TOP2A, SMARCC2, HSP90AA1, YEATS2, SHKBP1, CPSF1, DDX17, HNRNPM, HSPA5, MCM3, HSP90AB1, RPS4X, SNRNP40, RUVBL2, POLR1A, CCT4, RPL8, KPNB1, S100A9, KIF2B, C3, RBM39,
SF3A1, RUVBL1, SPAG9, TBL1X, PARP1, CUTA, HSPA8, SNRNP200, JUP, MKI67, ANLN, RPLP0, TAF10, TUBB6, EIF4A1, DDX5, FUBP1, BANP, NPM1, DDX39A, TUBA1B, PRPF8, HSPA1A, CDC5L, ADD3,
RAD50, POLR1C, FLNA, SUPT5H, TUBB4B, GTF3C5, SNRPA, PCBP2, ALYREF, HCFC1, DSP, CBX8, ENO1, KDM1A, HSP90B1, DNM3, CPS1, LOXHD1, HNRNPD

Set: BL757 (BANP)
